Relations of Homo sapiens GBP3 in curated interaction databases, through Pathway Commons

GBP3 interacts with ACTL6B (BioGRID) [PMID 33961781]; AGR2 (BioGRID) [PMID 30575818]; CASP6 (BioGRID) [PMID 33961781]; DECR2 (BioGRID) [PMID 33961781]; GBP1 (IntAct/BioGRID) [PMID 21151871, 28514442, 33961781]; GBP2 (IntAct/BioGRID) [PMID 21151871, 28514442, 33961781]; GBP5 (IntAct) [PMID 21151871]; H1-2 (IntAct/BioGRID) [PMID 30021884]; MAP4K4 (IntAct/BioGRID/HPRD) [PMID 12387898]; S100A10 (IntAct/BioGRID) [PMID 30021884].